Organism: Rattus norvegicus
Source: Gene Ontology annotations
Aspect: biological process
Further genes annotated only to more specific terms: 314
Evidence codes: IDA direct assay; IEA electronic annotation; IGI genetic interaction; IMP mutant phenotype; ISO sequence orthology; ISS sequence or structural similarity

Genes annotated directly (14):
- Birc5 (baculoviral IAP repeat-containing 5): involved in, IMP PMID:18332262
- Calr (calreticulin): acts upstream of, ISO | involved in, IEA; ISO
- Fnta (farnesyltransferase, CAAX box, subunit alpha): involved in, IMP PMID:10544242
- Fntb (farnesyltransferase, CAAX box, subunit beta): involved in, IMP PMID:10544242
- Fosl1 (FOS like 1, AP-1 transcription factor subunit): involved in, IMP PMID:17347653
- Id2 (inhibitor of DNA binding 2): involved in, IDA PMID:11706002
- Map3k7 (mitogen activated protein kinase kinase kinase 7): involved in, IMP PMID:35078016
- Mir26b (microRNA 26b): acts upstream of, IGI with UniProtKB:Q01094 (has input UniProtKB:P39949; occurs in cerebral cortex neuron; has input Ccne2; occurs in cerebral cortex neuron; has input Pcna) PMID:24027266
- Myc (MYC proto-oncogene, bHLH transcription factor): involved in, IMP PMID:22210745
- Nupr1 (nuclear protein 1, transcriptional regulator): involved in, IEA
- Pggt1b (protein geranylgeranyltransferase type I subunit beta): involved in, IMP PMID:10544242
- Srpk2 (SRSF protein kinase 2): acts upstream of, ISO
- Tbx3 (T-box transcription factor 3): involved in, ISS; IEA; ISO
- Tp53 (tumor protein p53): involved in, IMP PMID:18026139

Genes annotated directly: involved in, IEA; ISO (11):
- Ccpg1
- Lrp6 (LDL receptor related protein 6)
- Rara (retinoic acid receptor, alpha)
- Ankrd17 (ankyrin repeat domain 17)
- Il10 (interleukin 10)
- Prox1 (prospero homeobox 1)
- Stox1 (storkhead box 1)
- Rad23a (RAD23 nucleotide excision repair protein A)
- Gata4 (GATA binding protein 4)
- Trim21 (tripartite motif-containing 21)
- Slc6a4 (solute carrier family 6 member 4)

Genes annotated directly: involved in, ISO (9):
- Fgfr1 (Fibroblast growth factor receptor 1)
- Msx1 (msh homeobox 1)
- Chek1 (checkpoint kinase 1)
- Rps15a (ribosomal protein S15a)
- Fgfr2 (fibroblast growth factor receptor 2)
- Zpr1 (ZPR1 zinc finger)
- Gdpd5 (glycerophosphodiester phosphodiesterase domain containing 5)
- Trim32 (tripartite motif-containing 32)
- Tcf3 (transcription factor 3)

Genes annotated directly: acts upstream of or within, ISO (9):
- Ascl1 (achaete-scute family bHLH transcription factor 1)
- Bcl2l11 (Bcl2-like 11)
- Ccnb1 (cyclin B1)
- Flt3lg (Fms related receptor tyrosine kinase 3 ligand)
- Foxg1 (forkhead box G1)
- Mark4 (microtubule affinity regulating kinase 4)
- Mdm2 (MDM2 proto-oncogene)
- Nr2e1 (nuclear receptor subfamily 2, group E, member 1)
- Nr4a3 (nuclear receptor subfamily 4, group A, member 3)

Genes annotated directly: involved in, ISS; ISO (4):
- Cited2 (Cbp/p300 interacting transactivator with ED-rich tail 2)
- C20h6orf89 (similar to human chromosome 6 open reading frame 89)
- Tgm1 (transglutaminase 1)
- Tgfb2 (transforming growth factor, beta 2)

GO term: positive regulation of cell cycle
Any process that activates or increases the rate or extent of progression through the cell cycle.
Identifier: GO:0045787
Synonyms: positive regulation of cell cycle progression; positive regulation of progression through cell cycle; up regulation of progression through cell cycle; up-regulation of progression through cell cycle; upregulation of progression through cell cycle
Parent terms: is a positive regulation of cellular process; is a regulation of cell cycle
Regulates: positively regulates cell cycle
Child terms with annotated genes: positive regulation of cyclin-dependent protein serine/threonine kinase activity (2); positive regulation of mitotic cell cycle (138); positive regulation of meiotic cell cycle (40); positive regulation of cell cycle process (287)
